CGS-27023A
Homo sapiens, DGIdb

Targets (8):
- ACE (angiotensin I converting enzyme): DTC
- MMP1 (matrix metallopeptidase 1): inhibitor; GuideToPharmacology
- MMP14 (matrix metallopeptidase 14): inhibitor; GuideToPharmacology
- MMP2 (matrix metallopeptidase 2): inhibitor; GuideToPharmacology
- MMP25 (matrix metallopeptidase 25): inhibitor; GuideToPharmacology
- MMP3 (matrix metallopeptidase 3): inhibitor; GuideToPharmacology
- MMP8 (matrix metallopeptidase 8): inhibitor; GuideToPharmacology
- MMP9 (matrix metallopeptidase 9): inhibitor; GuideToPharmacology
